Set: ACO1
Species: Saccharomyces cerevisiae
Database: YeastEnrichr library PPI Hubs BioGRID 2018
Set type: interaction partners of the named gene

Genes (55):
ABF2, ACO1, APE2, BAT1, BCY1, BFR1, BOL3, CCR4, CMD1, COQ8, COQ9, COX20, DHH1, DIG2, DNL4, ERB1, FAA4, HRR25, HSP42, ICP55, KSS1, MEC1, MIC60, MLC1, MMS22,
MSS51, MYO4, NAB2, NAS2, NFU1, PAT1, PMP1, PTC6, PTC7, PUF2, PUF3, RAD26, RAD3, RFA1, RFC4, RPC82, RPN11, SAM1, SAM50, SBP1, SEN15, SSB1, SSC1, TMA46, TOP1,
UBC, UFD4, VTS1, YHB1, YPT6
